Disease: Cardiac Fibrosis
Species: Homo sapiens
Database: Rat Genome Database disease ontology annotations
Description: A pathological condition where fibrous connective tissue invades the heart, usually as a consequence of inflammation or other injury.
Identifier: DOID:9003139
Synonyms: heart fibrosis
Parent terms: is a heart disease; is a Fibrosis
Child terms with annotated genes: HEPATORENOCARDIAC DEGENERATIVE FIBROSIS (1)
Evidence codes: IAGP association of genotype and phenotype; IDA direct assay; IEP expression pattern; IMP mutant phenotype; ISO sequence orthology

Genes annotated directly (61):
- MAP3K7 (mitogen-activated protein kinase kinase kinase 7): ISO PMID:29143862 | treatment, ISO PMID:32543140
- PAK1 (p21 (RAC1) activated kinase 1): ISO PMID:22082674
- TGFB1 (transforming growth factor beta 1): ISO PMID:22134166; ISO PMID:27108788; ISO PMID:27318893 | ameliorates, ISO PMID:33236535
- FADS2 (fatty acid desaturase 2): treatment, ISO PMID:22796714; ISO PMID:24284026
- FBN1 (fibrillin 1): ISO PMID:15849235
- GSR (glutathione-disulfide reductase): treatment, ISO PMID:23528973
- ACACB (acetyl-CoA carboxylase beta): ISO PMID:30644033
- MIR221 (microRNA 221): severity, IEP PMID:29255073
- MIR223 (microRNA 223): treatment, ISO PMID:29689569
- CD247 (CD247 molecule): ameliorates, ISO PMID:36548630
- MLYCD (malonyl-CoA decarboxylase): ISO PMID:30644033
- MFN2 (mitofusin 2): ISO PMID:26692091
- MYBPC3 (myosin binding protein C3): IAGP from ClinVar PMID:16199547
- DMD (dystrophin): ISO PMID:25310701
- GSTM2 (glutathione S-transferase mu 2): treatment, ISO PMID:23528973
- DUSP5 (dual specificity phosphatase 5): ISO PMID:27318893
- COL1A1 (collagen type I alpha 1 chain): ISO PMID:21769867; ISO PMID:27318893 | treatment, ISO PMID:19019833
- H19 (H19 imprinted maternally expressed transcript): ISO PMID:27318893
- EDN1 (endothelin 1): treatment, ISO PMID:11430925
- FADS1 (fatty acid desaturase 1): treatment, ISO PMID:22796714
- SLIT2 (slit guidance ligand 2): ISO PMID:33236535
- PRKD1 (protein kinase D1): treatment, ISO PMID:25889640
- AZGP1 (alpha-2-glycoprotein 1, zinc-binding): exacerbates, ISO PMID:25788525
- MMP9 (matrix metallopeptidase 9): ISO PMID:23144938; ISO PMID:23905389
- KCNN4 (potassium calcium-activated channel subfamily N member 4): ameliorates, ISO PMID:28455747; ISO PMID:30563389
- NOD1 (nucleotide binding oligomerization domain containing 1): ISO PMID:23028889
- F3 (coagulation factor III, tissue factor): IMP PMID:12426405
- PLEKHA7 (pleckstrin homology domain containing A7): ISO PMID:25136115 | ameliorates, ISO PMID:25136115
- MMP7 (matrix metallopeptidase 7): ISO PMID:12875773
- PRKAA2 (protein kinase AMP-activated catalytic subunit alpha 2): ISO PMID:30644033
- CYP1B1 (cytochrome P450 family 1 subfamily B member 1): treatment, ISO PMID:23528973
- AHR (aryl hydrocarbon receptor): treatment, ISO PMID:23528973
- GHSR (growth hormone secretagogue receptor): ISO PMID:16626506
- CYP1A1 (cytochrome P450 family 1 subfamily A member 1): treatment, ISO PMID:23528973
- GHRL (ghrelin and obestatin prepropeptide): disease progression, ISO PMID:16626506 | treatment, IDA PMID:16626506
- FN1 (fibronectin 1): ISO PMID:23383330
- NONO (non-POU domain containing octamer binding): ISO PMID:31634484
- UGCG (UDP-glucose ceramide glucosyltransferase): treatment, ISO PMID:23528973
- GJA1 (gap junction protein alpha 1): ISO PMID:23906405
- GPX3 (glutathione peroxidase 3): treatment, ISO PMID:23528973
- NFE2L2 (NFE2 like bZIP transcription factor 2): treatment, ISO PMID:23528973
- DSG2 (desmoglein 2): disease progression, ISO PMID:21455723
- AGER (advanced glycosylation end-product specific receptor): ISO PMID:21802905 | treatment, ISO PMID:24630381
- NFKBIA (NFKB inhibitor alpha): treatment, ISO PMID:20231522
- LTBP2 (latent transforming growth factor beta binding protein 2): ISO PMID:29950403
- ACE2 (angiotensin converting enzyme 2): treatment, ISO PMID:21148624
- ROBO1 (roundabout guidance receptor 1): ameliorates, ISO PMID:33236535
- HRC (histidine rich calcium binding protein): severity, ISO PMID:22952658
- SERPINE2 (serpin family E member 2): treatment, ISO PMID:27876880
- MIR30E (microRNA 30e): treatment, ISO PMID:28777253
- KLF15 (KLF transcription factor 15): ISO PMID:25633973
- TLR2 (toll like receptor 2): treatment, ISO PMID:30877771
- SERPINE1 (serpin family E member 1): ISO PMID:11961044 | treatment, ISO PMID:15604340
- CSF3 (colony stimulating factor 3): IDA PMID:18676396
- CPT1A (carnitine palmitoyltransferase 1A): ISO PMID:30644033
- HIRA (histone cell cycle regulator): disease progression, ISO PMID:26935106
- MIR433 (microRNA 433): ISO PMID:27698941 | treatment, ISO PMID:27698941
- SLC22A5 (solute carrier family 22 member 5): treatment, ISO PMID:22796714
- MIR222 (microRNA 222): ISO PMID:27614440 | severity, IEP PMID:29255073
- COL3A1 (collagen type III alpha 1 chain): ISO PMID:27318893
- ARNT (aryl hydrocarbon receptor nuclear translocator): treatment, ISO PMID:23528973

Further genes annotated to more specific terms (1):
TULP3
